Organism: Macaca mulatta
Source: Gene Ontology annotations
Aspect: biological process
Evidence codes: IEA electronic annotation

Genes annotated directly: involved in, IEA (6):
- BCL6 (BCL6 transcription repressor)
- BTNL8 (butyrophilin like 8)
- FUT7 (fucosyltransferase 7)
- FUT9 (fucosyltransferase 9)
- HHLA2 (HHLA2 member of B7 family)
- LOC114669853

Further genes annotated to more specific terms (241):
A0A1D5QGH4, A0A5F8AGB5, A0A5F8AH81, A0A5F8AMA2, A0A5F8ASX1, ABL1, ADTRP, AGER, AIF1, AKT1, ALOX5, AMBRA1, ANXA1, AP3B1, ARG1, ARG2, ASCL2, B2M, B7, BMP4, BRD2, BTLA, CARD11, CBFB, CBL,
CBLB, CCDC88B, CCL21, CCL28, CCL5, CCR2, CCR7, CD160, CD1D, CD209, CD274, CD276, CD28, CD300A, CD3E, CD40LG, CD44, CD46, CD47, CD5, CD6, CD69, CD80, CD81, CEBPB,
CHST2, COMMD3, CRTAM, CSK, CTLA4, CTSG, CYRIB, DAPL1, DLG5, DOCK8, DPP4, drb1, DUSP10, EFNB2, EMCN, EP300, EPHA4, ETS1, F7DKI0, FADD, FBXO38, FCHO1, FGL1, FGR, FOXJ1,
FOXO3, FOXP3, FYN, GATA3, GCNT1, GLI3, GLMN, GPNMB, HAS2, HAVCR2, HFE, HSPD1, ICOS, ICOSLG, IFNB1, IFNL1, IGF1, IGF2, IGFBP2, IHH, IL12A, IL12B, IL12RB1, IL15, IL18,
IL1A, IL1B, IL2, IL21, IL23A, IL2RA, IL36B, IL4, IL4I1, IL6, IL6ST, ILDR2, IRAK1, IRF1, JAK2, KAT5, KLF4, KLHL25, LAG3, LAPTM5, LAX1, LCK, LEP, LGALS3, LILRB1,
LOC100427967, LOC106993942, LOC114670534, LOC114675520, LOC693438, LOC715912, LOC716034, LOXL3, MALT1, MAMU-DMA, MAMU-DOA, MAMU-DPA, Mamu-DPA1, MAMU-DRA, MAMU-DRB1, MAMU-E, MDK, MIA3, NCK1, NCK2, NCKAP1L, NFAT5, NKAP, NLRP3, NR4A3,
NXPE3, OPA1, PAG1, PCK1, PDCD1, PDCD1LG2, PIK3R6, PLA2G2A, PLA2G2D, PLA2G2F, PLA2G5, PPARA, PRKAA1, PRKAR1A, PRKCQ, PRKCZ, PRNP, PTPN11, PTPN22, PTPN6, PTPRC, PYCARD, Q9BDM6, RAG1, RARA,
RASAL3, RASGRP1, RC3H1, RC3H2, RELA, RHOA, RHOH, RUNX3, SART1, SDC4, SELE, SELP, SHH, SIRPA, SKAP1, SMAD7, SOCS1, SOCS5, SOX13, SOX4, SRC, ST3GAL4, STAT5A, TAPBPL, TARM1,
TBX21, TFRC, TGFB1, TGFBR2, THY1, TIGIT, TIPE2, TMEM131L, TMIGD2, TNF, TNFRSF13C, TNFRSF14, TNFRSF21, TNFSF11, TNFSF14, TNFSF4, TNFSF9, TRAF6, TWSG1, TYK2, UFL1, VAV1, VCAM1, VNN1, VSIG4,
VSIR, VTCN1, WNK1, XBP1, YES1, YWHAG, ZAP70, ZBTB1, ZBTB16, ZBTB7B, ZC3H12A, ZC3H8, ZDHHC21, ZMIZ1, ZP3, ZP4

GO term: regulation of leukocyte cell-cell adhesion
Any process that modulates the frequency, rate or extent of leukocyte cell-cell adhesion.
Identifier: GO:1903037
Synonyms: regulation of leukocyte adhesion; regulation of leukocyte cell adhesion
Parent terms: is a regulation of cell-cell adhesion
Regulates: regulates leukocyte cell-cell adhesion
Child terms with annotated genes: regulation of monocyte aggregation (3); negative regulation of leukocyte cell-cell adhesion (91); positive regulation of leukocyte cell-cell adhesion (172); regulation of leukocyte adhesion to vascular endothelial cell (23); regulation of T cell costimulation (2)
